# keratitis

Organism: Homo sapiens
Source: Harmonizome dataset HPO Gene-Disease Associations
Set type: phenotype
Association: gene-phenotype associations by mapping disease genes to disease phenotypes
Measurement: association by data aggregation

Genes (27):
AIRE C4A DDB2 DRD5 ERCC2 ERCC6 GJB2 HLA-B IKBKG IL10 IL12RB2 IL23R LBR MBTPS2 MEFV NOD2 NTRK1 PAX6 PLEC POLH SAT1 STAT4 TLR4 TNXB VSX1
XPA XPC

Link: http://compbio.charite.de/hpoweb/showterm?id=HP:0000491
